Phenotype: loss of viability in stationary phase upon glucose starvation
Species: Schizosaccharomyces pombe
Database: PomBase single-locus phenotype annotations
Description: A cell population phenotype in which a smaller than normal proportion of cells in the population remains viable after entering stationary phase, when cells the population are subject to glucose starvation.
Identifier: FYPO:0005231
Synonyms: decreased viability in stationary phase upon glucose starvation; loss of cell population viability in stationary phase upon glucose starvation; loss of viability in stationary phase during glucose starvation; reduced viability in stationary phase upon glucose starvation
Parent terms: is a loss of viability in stationary phase; is a loss of viability upon glucose starvation

Genes whose perturbation gives this phenotype (39):
- atg1801 (WD repeat-containing protein Atg1801): atg1801delta (deletion, cell growth assay) PMID:34984977
- bot1 (mitochondrial ribosomal protein subunit S45): bot1delta (deletion, cell growth assay) PMID:34984977
- cqd1 (ABC1 kinase family protein): cqd1delta (deletion, cell growth assay) PMID:34984977
- dad2 (DASH complex subunit Dad2): dad2delta (deletion, cell growth assay) PMID:34984977
- elp6 (elongator complex subunit Elp6): elp6delta (deletion, cell growth assay) PMID:34984977
- gld1 (glycerol dehydrogenase Gld1): gld1delta (deletion, cell growth assay) PMID:34984977
- gpx1 (H2O2 scavenger glutathione peroxidase Gpx1): gpx1delta (deletion, cell growth assay) PMID:34984977
- hsp3101 (glyoxylase III Hsp3101): hsp3101delta (deletion, cell growth assay) PMID:26624998
- hsp3102 (glyoxylase III Hsp3102): hsp3102delta (deletion, cell growth assay) PMID:26624998
- hsp3103 (ThiJ domain protein, glyoxylase III): hsp3103delta (deletion, cell growth assay) PMID:26624998
- hsp3104 (ThiJ domain protein, glyoxylase III): hsp3104delta (deletion, cell growth assay) PMID:26624998
- hsp3105 (ThiJ domain protein, glyoxylase III): hsp3105delta (deletion, cell growth assay) PMID:26624998
- img2 (mitochondrial 54S ribosomal protein mL49): img2delta (deletion, cell growth assay) PMID:34984977
- kgd1 (alpha-ketoglutarate dehydrogenase): kgd1delta (deletion, cell growth assay) PMID:34984977
- mef2 (mitochondrial translation elongation factor G): gfm2delta (deletion, cell growth assay) PMID:34984977
- mrpl39 (mitochondrial ribosomal protein subunit bL33m): mrpl39delta (deletion, cell growth assay) PMID:34984977
- mtg1 (GTPase Mtg1): mtg1delta (deletion, cell growth assay) PMID:34984977
- php5 (CCAAT-binding factor complex histone fold subunit Php5): php5delta (deletion, cell growth assay) PMID:34984977
- pht1 (histone H2A.Z-like protein Pht1): pht1delta (deletion, cell growth assay) PMID:34984977
- pka1 (cAMP-dependent protein kinase catalytic subunit Pka1): pka1delta (deletion, cell growth assay) PMID:34984977
- plb1 (lysophospholipase 1): plb1delta (deletion, cell growth assay) PMID:34984977
- ppr4 (translation regulator Ppr4): ppr4delta (deletion, cell growth assay) PMID:34984977
- pyp1 (protein tyrosine phosphatase Pyp1): pyp1delta (deletion, cell growth assay) PMID:34984977
- reb1 (RNA polymerase I transcription termination factor/ RNA polymerase II transcription factor Reb1): reb1delta (deletion, cell growth assay) PMID:34984977
- rpl3202 (60S ribosomal protein eL32): rpl3202delta (deletion, cell growth assay) PMID:34984977
- rps2402 (40S ribosomal protein eS24): rps2402delta (deletion, cell growth assay) PMID:34984977
- rrf1 (translation termination factor Rrf1): rrf1delta (deletion, cell growth assay) PMID:34984977
- rst2 (DNA-binding transcription factor, glucose starvation sensing, Rst2): rst2delta (deletion, cell growth assay) PMID:34984977
- sck1 (serine/threonine protein kinase S6K family Sck1): sck1delta (deletion, cell growth assay) PMID:34984977
- sdh1 (succinate dehydrogenase Sdh1): sdh1delta (deletion, cell growth assay) PMID:34984977
- sdh2 (succinate dehydrogenase iron-sulfur subunit protein): sdh2delta (deletion, cell growth assay) PMID:34984977
- sdj1 (glyoxylase III Sdj1): sdj1delta (deletion, cell growth assay) PMID:26624998
- SPOM_SPAC227.17C (uncharacterized protein): rea1delta (deletion, cell growth assay) PMID:34984977
- SPOM_SPNCRNA.941 (ncRNA): SPNCRNA.236delta145-922 (partial_nucleotide_deletion, cell growth assay) PMID:34984977
- tif310 (translation initiation factor eIF3j (p35)): tif310delta (deletion, cell growth assay) PMID:34984977
- tor1 (TORC2 serine/threonine protein kinase Tor1): tor1delta (deletion, cell growth assay) PMID:34984977
- tpp1 (trehalose-6-phosphate phosphatase Tpp1): tpp1delta (deletion, cell growth assay) PMID:34984977
- wdr44 (WD repeat-containing protein): wdr44delta (deletion, cell growth assay) PMID:34984977
- wis1 (mitogen-activated protein kinase kinase Wis1): wis1delta (deletion, cell growth assay) PMID:34984977
